Cardiac amyloidosis
Homo sapiens, Human Phenotype Ontology gene annotations

Extracellular deposition in cardiac tissue of a proteinaceous material that, when stained with Congo red, demonstrates apple-green birefringence under polarized light and that has a distinct color when stained with sulfated Alcian blue. Viewed with electron microscopy, the amyloid deposits are seen to be composed of a beta-sheet fibrillar material. These nonbranching fibrils have a diameter of 7.5 to 10 nm and are the result of protein misfolding.

Identifier: HP:0030843
Synonyms: Amyloid cardiomyopathy
Parent terms: is a Abnormal myocardium morphology; is a Amyloid deposition by anatomical site

Genes with this phenotype in their diseases (5):
- APOA1 (apolipoprotein A1): (OMIM:620657, 4/4)
- B2M (beta-2-microglobulin): (OMIM:620659, 1/1); Variant ABeta2M amyloidosis (ORPHA:314652, occasional)
- GSN (gelsolin): Finnish type amyloidosis (OMIM:105120, 3/3)
- SAA1 (serum amyloid A1): AA amyloidosis (ORPHA:85445, very rare)
- TTR (transthyretin): ATTRV122I amyloidosis (ORPHA:85451, very frequent)
